# G0 stage of cell cycle, Lung

Organism: Homo sapiens
Source: singleCellBase
Tissue: Lung

Markers, PMID 32298651 (1):
- G0S2 (G0/G1 switch 2)

Papers: Regenerative Metaplastic Clones in COPD Lung Drive Inflammation and Fibrosis
